PMC5410272-oncotarget-08-22903-s002.docx-0-RER UP
Homo sapiens, Enrichr library Rummagene signatures

Study: PMC5410272
Set type: gene sets mined from supplementary tables of open-access papers
Resource: https://rummagene.com/

Labelled up (146):
- GBP1 (guanylate binding protein 1)
- THRSP (thyroid hormone responsive)
- CYP2C18 (cytochrome P450 family 2 subfamily C member 18)
- CD24 (CD24 molecule)
- MAGEA2B (MAGE family member A2B)
- TMEM100 (transmembrane protein 100)
- CYP8B1 (cytochrome P450 family 8 subfamily B member 1)
- MMP7 (matrix metallopeptidase 7)
- CNDP1 (carnosine dipeptidase 1)
- APOBEC3D (apolipoprotein B mRNA editing enzyme catalytic subunit 3D)
- PBLD (phenazine biosynthesis like protein domain containing)
- MAGEA1 (MAGE family member A1)
- NAT2 (N-acetyltransferase 2)
- CRYM (crystallin mu)
- ZMYND12 (zinc finger MYND-type containing 12)
- MAGEA11 (MAGE family member A11)
- CIDEB (cell death inducing DFFA like effector b)
- TMPRSS15 (transmembrane serine protease 15)
- ZDHHC11 (zDHHC palmitoyltransferase 11)
- HPD (4-hydroxyphenylpyruvate dioxygenase)
- TUBB2B (tubulin beta 2B class IIb)
- MAGEA4 (MAGE family member A4)
- CYP2B6 (cytochrome P450 family 2 subfamily B member 6)
- PCK1 (phosphoenolpyruvate carboxykinase 1)
- SLC1A2 (solute carrier family 1 member 2)
- LCN2 (lipocalin 2)
- CYP4F22 (cytochrome P450 family 4 subfamily F member 22)
- CPS1 (carbamoyl-phosphate synthase 1)
- SPINK1 (serine peptidase inhibitor Kazal type 1)
- TMC5 (transmembrane channel like 5)
- NTS (neurotensin)
- ACADL (acyl-CoA dehydrogenase long chain)
- SIPA1L2 (signal induced proliferation associated 1 like 2)
- LGALS3 (galectin 3)
- MAGEA8 (MAGE family member A8)
- CYP1A2 (cytochrome P450 family 1 subfamily A member 2)
- TMEM25 (transmembrane protein 25)
- MCUB (mitochondrial calcium uniporter dominant negative subunit beta)
- AGR2 (anterior gradient 2, protein disulphide isomerase family member)
- FGF13 (fibroblast growth factor 13)
- KRT23 (keratin 23)
- EEF1A2 (eukaryotic translation elongation factor 1 alpha 2)
- SULF1 (sulfatase 1)
- SULT1A1 (sulfotransferase family 1A member 1)
- TERT (telomerase reverse transcriptase)
- SUSD3 (sushi domain containing 3)
- CYP3A43 (cytochrome P450 family 3 subfamily A member 43)
- CXCL17 (C-X-C motif chemokine ligand 17)
- GBP3 (guanylate binding protein 3)
- LYZ (lysozyme)
- MAGEA10 (MAGE family member A10)
- CYP2C9 (cytochrome P450 family 2 subfamily C member 9)
- SLC51A (solute carrier family 51 member A)
- POSTN (periostin)
- NAT1 (N-acetyltransferase 1)
- CD109 (CD109 molecule)
- CA14 (carbonic anhydrase 14)
- CXCL2 (C-X-C motif chemokine ligand 2)
- MAGEA12 (MAGE family member A12)
- APOBEC3H (apolipoprotein B mRNA editing enzyme catalytic subunit 3H)
- PKM (pyruvate kinase M1/2)
- SULT1A4 (sulfotransferase family 1A member 4)
- TUBB2A (tubulin beta 2A class IIa)
- SULT1A3 (sulfotransferase family 1A member 3)
- TGFB1 (transforming growth factor beta 1)
- SLC1A5 (solute carrier family 1 member 5)
- SELENOM (selenoprotein M)
- SLX1A (structure-specific endonuclease subunit SLX1A)
- LGALS7 (galectin 7)
- CYP2C19 (cytochrome P450 family 2 subfamily C member 19)
- A2M (alpha-2-macroglobulin)
- APOA5 (apolipoprotein A5)
- MAGEA3 (MAGE family member A3)
- BMP2 (bone morphogenetic protein 2)
- GLYAT (glycine-N-acyltransferase)
- CXCL1 (C-X-C motif chemokine ligand 1)
- SULT1A2 (sulfotransferase family 1A member 2)
- SIK1 (salt inducible kinase 1)
- TTC36 (tetratricopeptide repeat domain 36)
- CXCL5 (C-X-C motif chemokine ligand 5)
- CXCL3 (C-X-C motif chemokine ligand 3)
- GBP2 (guanylate binding protein 2)
- BAALC (BAALC binder of MAP3K1 and KLF4)
- APOBEC3B (apolipoprotein B mRNA editing enzyme catalytic subunit 3B)
- GADD45G (growth arrest and DNA damage inducible gamma)
- ZDHHC11B (zDHHC palmitoyltransferase 11B (putative))
- CYP4F3 (cytochrome P450 family 4 subfamily F member 3)
- ADH4 (alcohol dehydrogenase 4 (class II), pi polypeptide)
- APOBEC3F (apolipoprotein B mRNA editing enzyme catalytic subunit 3F)
- CSAD (cysteine sulfinic acid decarboxylase)
- TIMP1 (TIMP metallopeptidase inhibitor 1)
- DAB2 (DAB adaptor protein 2)
- RAB3C (RAB3C, member RAS oncogene family)
- CYP3A5 (cytochrome P450 family 3 subfamily A member 5)
- CRYAA (crystallin alpha A)
- MAGEA2 (MAGE family member A2)
- MSC (musculin)
- SLX1B (structure-specific endonuclease subunit SLX1B)
- CLRN3 (clarin 3)
- RCAN1 (regulator of calcineurin 1)
- MAGEA9B (MAGE family member A9B)
- KRT222 (keratin 222)
- SOX4 (SRY-box transcription factor 4)
- IL27 (interleukin 27)
- CCL20 (C-C motif chemokine ligand 20)
- MACROD1 (mono-ADP ribosylhydrolase 1)
- LCAT (lecithin-cholesterol acyltransferase)
- ADAMDEC1 (ADAM like decysin 1)
- OLFML1 (olfactomedin like 1)
- CTHRC1 (collagen triple helix repeat containing 1)
- APOBEC3G (apolipoprotein B mRNA editing enzyme catalytic subunit 3G)
- CHRNA4 (cholinergic receptor nicotinic alpha 4 subunit)
- LIME1 (Lck interacting transmembrane adaptor 1)
- CXCL6 (C-X-C motif chemokine ligand 6)
- LGALS7B (galectin 7B)
- KRTCAP3 (keratinocyte associated protein 3)
- TESC (tescalcin)
- PYROXD2 (pyridine nucleotide-disulphide oxidoreductase domain 2)
- PANK1 (pantothenate kinase 1)
- SLC22A17 (solute carrier family 22 member 17)
- LY96 (lymphocyte antigen 96)
- CDS1 (CDP-diacylglycerol synthase 1)
- MARCKSL1 (MARCKS like 1)
- MOGAT2 (monoacylglycerol O-acyltransferase 2)
- GREM2 (gremlin 2, DAN family BMP antagonist)
- UBXN10 (UBX domain protein 10)
- VNN1 (vanin 1)
- NEU4 (neuraminidase 4)
- TMEM156 (transmembrane protein 156)
- HOGA1 (4-hydroxy-2-oxoglutarate aldolase 1)
- DUOX2 (dual oxidase 2)
- MAGEA6 (MAGE family member A6)
- BSCL2 (BSCL2 lipid droplet biogenesis associated, seipin)
- DNAJC12 (DnaJ heat shock protein family (Hsp40) member C12)
- MME (membrane metalloendopeptidase)
- CES3 (carboxylesterase 3)
- METRN (meteorin, glial cell differentiation regulator)
- CLDN14 (claudin 14)
- TRNP1 (TMF1 regulated nuclear protein 1)
- PPP1R1A (protein phosphatase 1 regulatory inhibitor subunit 1A)
- GPX2 (glutathione peroxidase 2)
- TM6SF2 (transmembrane 6 superfamily member 2)
- TSPAN13 (tetraspanin 13)
- PRSS8 (serine protease 8)
- MAGEA9 (MAGE family member A9)
- SLC6A13 (solute carrier family 6 member 13)
